Organism: Aspergillus nidulans FGSC A4
Source: Gene Ontology annotations
Aspect: molecular function
Evidence codes: IBA biological aspect of ancestor; IEA electronic annotation

Genes annotated directly (3):
- ANIA_01950 (transient receptor potential ion channel family protein): enables, IBA
- ANIA_10823 (putative mitochondrial folate carrier protein Flx1): enables, IBA; IEA
- pmp47 (putative peroxisomal membrane protein Pmp47): enables, IBA

GO term: FAD transmembrane transporter activity
Enables the directed movement of flavin-adenine dinucleotide (FAD) from one side of a membrane to the other. FAD forms the coenzyme of the prosthetic group of various flavoprotein oxidoreductase enzymes, in which it functions as an electron acceptor by being reversibly converted to its reduced form.
Identifier: GO:0015230
Synonyms: flavin adenine dinucleotide transmembrane transporter activity; flavin-adenine dinucleotide transmembrane transporter activity
Parent terms: is a nucleotide transmembrane transporter activity
